Organism: Homo sapiens
Source: miEAA, NPInter mature

microRNAs (3):
hsa-miR-135b-5p, hsa-miR-4693-3p, hsa-miR-490-3p

microRNA set: TMEM44
